BIOCARTA_EXTRINSIC_PATHWAY
Rattus norvegicus, MSigDB C2, Enrichment Map gene sets

Note: members projected from human orthologs

Genes (12):
- Fgb (fibrinogen beta chain)
- F7 (coagulation factor VII)
- Serpinc1 (serpin family C member 1)
- Proc (protein C, inactivator of coagulation factors Va and VIIIa)
- Pros1 (protein S)
- F2r (coagulation factor II (thrombin) receptor)
- F3 (coagulation factor III, tissue factor)
- Tfpi (tissue factor pathway inhibitor)
- F10 (coagulation factor X)
- F2 (coagulation factor II, thrombin)
- Fga (fibrinogen alpha chain)
- Fgg (fibrinogen gamma chain)
